Organism: Arabidopsis thaliana
Source: Gene Ontology annotations
Aspect: molecular function
Evidence codes: IBA biological aspect of ancestor; IDA direct assay; IEA electronic annotation; IMP mutant phenotype

Genes annotated directly (2):
- IPP1 (isopentenyl diphosphate isomerase 1): enables, IMP PMID:18319397; IDA PMID:9484444; IEA; IBA
- IPP2 (isopentenyl pyrophosphate:dimethylallyl pyrophosphate isomerase 2): enables, IDA PMID:9484444; IEA; IBA

Shown not to apply (1):
- NUDT3 (nudix hydrolase homolog 3): enables, IDA PMID:27467751

GO term: isopentenyl-diphosphate delta-isomerase activity
Catalysis of the reaction: isopentenyl diphosphate = dimethylallyl diphosphate.
Identifier: GO:0004452
Synonyms: isopentenyl-diphosphate D-isomerase activity
Parent terms: is a intramolecular oxidoreductase activity, transposing C=C bonds
